# regulation of cell size (GO:0008361)

Organism: Arabidopsis thaliana
Source: miEAA, GO Annotations indirect mature

microRNAs (1):
- ath-miR156a-5p
